Organism: Escherichia coli K-12
Source: Gene Ontology annotations
Aspect: molecular function
Evidence codes: IEA electronic annotation

Genes annotated directly (2):
- opgC (osmoregulated periplasmic glucans (OPG) biosynthesis protein C): enables, IEA
- thyA (thymidylate synthase): enables, IEA

Further genes annotated to more specific terms (80):
accA, accD, ada, AllF, AllG, AllH, argF, argI, arnA, bioC, cfa, cheR, cmoA, cmoB, cmoM, cysG, dam, dcm, fmt, gcvT, glyA, hsdM, hypF, metE, metH,
mmuM, mnmC, ogt, panB, pcm, prmA, prmB, prmC, purH, purN, purT, pyrB, rlmA, rlmB, rlmC, rlmD, rlmE, rlmF, rlmG, rlmH, rlmI, rlmJ, rlmL, rlmM, rlmN,
rsmA, rsmB, rsmC, rsmD, rsmE, rsmF, rsmG, rsmH, rsmI, rsmJ, tam, tehB, trmA, trmB, trmD, trmH, trmJ, trmL, trmO, ubiE, ubiG, yafE, yafS, yfdM, yfiC,
yfiF, ygeW, yhdJ, yjhP, yjtD

GO term: transferase activity, transferring one-carbon groups
Catalysis of the transfer of a one-carbon group from one compound (donor) to another (acceptor).
Identifier: GO:0016741
Parent terms: is a transferase activity
Child terms with annotated genes: methyltransferase activity (63); hydroxymethyl-, formyl- and related transferase activity (8); carboxyl- or carbamoyltransferase activity (11)
